Organism: Mus musculus
Source: miEAA, miRTarBase mature

microRNAs (5):
mmu-miR-15a-5p, mmu-miR-362-5p, mmu-miR-181a-5p, mmu-miR-188-3p, mmu-miR-758-3p

microRNA set: Kbtbd11
